ATP-dependent chromatin remodeler activity
Candida tropicalis MYA-3404, Gene Ontology annotations

An activity, driven by ATP hydrolysis, that modulates the contacts between histones and DNA, resulting in a change in chromosome architecture within the nucleosomal array, leading to chromatin remodeling.

Identifier: GO:0140658
Synonyms: ATP hydrolysis-dependent chromatin remodeler activity; ATP-dependent chromatin remodeller activity; ATPase-dependent chromatin remodeler activity
Parent terms: is a ATP-dependent activity, acting on DNA
Aspect: molecular function
Evidence codes: IEA electronic annotation

Genes annotated directly (1):
- CTRG_02669 (DNA-dependent ATPase): enables, IEA
